# PMC7299312-pgen.1008601.s013.xlsx-Down P4 NUP Endo I Endo IV-Unnamed 1

Organism: Homo sapiens
Source: Enrichr library Rummagene signatures
Set type: gene sets mined from supplementary tables of open-access papers
Resource: https://rummagene.com/

Labelled down (44):
ABCA9, ACKR4, AMIGO2, ATXN7L1, BDNF, CCDC14, CCL2, CXCL12, EDNRA, ENC1, ETV1, F2RL2, FJX1, FMO4, FRY, FZD7, GBP1, GBP2, GBP3, HPSE2, MMP16, MOXD1, MYO1B, PGRMC1, PLCB1,
PLEKHG1, PLPP1, PPP1R3C, PTPRD, PTPRK, RARRES2, RASSF2, ROBO2, SLC14A1, SMAD3, SNRK, STARD13, STIM2, SVEP1, TENT5C, TGFBI, TNFSF4, TRERF1, ZNF704

Study: PMC7299312
